microRNA set: MANF
Species: Homo sapiens
Database: miEAA, miRTarBase mature

microRNAs (3):
- hsa-miR-215-5p
- hsa-miR-192-5p
- hsa-miR-26b-5p
